# r3 part of basomedial reticular formation

Organism: Mus musculus (genes given as human orthologs)
Source: Harmonizome dataset Allen Brain Atlas Adult Mouse Brain Tissue Gene Expression Profiles
Set type: tissue
Association: gene-tissue associations by differential expression of gene across tissues
Measurement: gene expression by in situ hybridization

High expression (643):
ABHD12, FAM124B, RBM27, PCDHA3, ARL4C, ATG3, CCDC124, RAB6B, SLC36A1, ALOX5, CKB, EFCAB11, DCP2, ENO3, BRI3BP, SNPH, DNAJB14, ELAVL2, NINL, CADM4, CORIN, HIF1AN, COMMD8, ARMCX6, TMOD2,
TXNL4A, TUBA3E, PDGFRL, KLHL11, COASY, PDHB, VPS33B, SLC4A3, GLCCI1, CCDC121, COX14, MTO1, KCNA2, CRTAC1, TAF4, SNAPIN, TMEM252, RBM28, C1QL4, DGUOK, TBXT, DHX36, DMXL2, ACTG2, HEXIM2,
ITPKC, TOMM22, CENPC, TCIRG1, ZNF143, EHHADH, PEPD, PDRG1, PPA2, WNK1, EFR3A, CREB3, GRM8, PSMG2, CDAN1, AP3S2, NAA50, UHMK1, ZNF217, WASHC3, MTMR2, BAP1, TLL1, PEDS1, MTMR4,
ALDH9A1, RLN3, SYS1, GPAT4, MRPS11, FBXO31, C11orf87, FAABTP, AFG2A, TRIM36, SRFBP1, OTOR, NEFH, SRPK1, TEX26, TSFM, MAP3K9, MAP1LC3B, PABPC5, PCYT2, CA13, COX5A, ZNF23, TRIM17, TET2,
TAL2, ANXA5, GSK3B, TMED10, CNST, HECW1, EDC4, UCN, OXR1, PPIL1, SIPA1L2, RBSN, SLURP1, XPO6, FAM13C, RUSC2, CALHM4, RAPGEF1, LONP1, KRT26, SEMA3E, UGT8, IKBIP, CHPF2, NLRP6,
CNDP2, PHYHIPL, HAPLN2, SPTLC2, PARG, CRELD1, TMX2, LRRC69, TRIP13, STAB2, FZR1, PKLR, RAB30, PLEKHG3, ATP6V0C, CCDC171, ACBD4, TMEM11, NAP1L4, ANKRD28, USP33, SUPT16H, DYNLRB1, CCDC51, MORF4L1,
RNMT, PUS7L, SLC27A3, PNPLA1, SCRIB, PSMD14, RERE, KPNA1, TOMM34, DENND2B, ERCC5, SMAD9, SPATA33, MTRFR, GAPVD1, ANKIB1, KCTD19, SYNGR1, KIF26A, RNF166, RHOV, SDCBP, ZNF397, VSNL1, USP50,
NELFB, MRPL16, SLC36A4, TOGARAM2, MED30, METTL21C, ATP5MC3, STAT6, TMPRSS12, RPS6, ELOVL1, PLIN3, DLST, TMEM106B, HAGH, PEBP1, CCT8L2, PSMB7, POLR1C, SRM, GUK1, PAK1, NDUFA5, SMARCA5, SUN2,
SLC38A4, HOXB13, SLC43A3, NDE1, DESI1, KLHDC8A, SARS1, TIMM10B, NHP2, KDM2B, SNRNP35, WEE1, BEND6, ARL5A, PRR18, FGFR2, NT5C1B, NFKB1, FARSB, OR2B11, PCDHB15, DNAJC9, KLK7, DYNC1LI2, GJB1,
SAT1, ETF1, SLC25A27, ELP1, SNX20, FCHSD1, C18orf32, ATG12, CAVIN3, SIK3, RNF152, CYGB, SPATC1L, SPMIP3, SS18L2, YWHAG, STK39, GATC, DYNLT3, NT5E, CDCA7, MOCS2, TNFSF4, LYRM1, LARP6,
CAPN5, SCN8A, ERAL1, RNF135, SPICE1, CDH23, IFT122, ADIPOR2, GLB1L3, ZFYVE1, YARS2, GPHN, BABAM1, CD81, RIC8A, DEXI, TFF3, PDHA1, DDX47, GPR37, ISCU, OR52D1, CLIC6, PASK, CAPZA1,
YARS1, AIG1, BCL10, CTIF, MKKS, DIPK1B, PGF, WIPF2, LARS1, FASTKD4, ZFP36, MYOM3, COIL, AHCYL1, EMD, SIRT2, WARS2, TAS2R7, ART3, THAP12, ADAP1, UNKL, SUMO1, RNF145, TBX15,
CARS1, NDUFA7, VWC2L, TONSL, WDR75, COQ6, CSTF2, SNRPD2, PDCD2, MYH7, NUDT18, ACSL5, FBXO22, CEP162, ZNF408, CDK10, PBDC1, PEX14, NOL9, DHX9, NACC2, BLTP2, GABPB2, PBLD, CD48,
MRGPRX2, SPOCK2, MGAT5, ASPA, RNF128, DHX37, ASPSCR1, F10, SAT2, STK3, NME5, COPG1, VWCE, SAR1B, FNIP2, DCT, ACTA1, TAOK3, M6PR, PRMT3, RAB3A, CMTM5, C2CD2, ZC3H6, LTAP1,
LETM1, MCOLN1, RIOK2, TMC2, MAGEE1, CHAC2, DAP, ENTPD2, DRAP1, RBPJ, SRSF11, ASB9, FA2H, ST3GAL3, CIMIP2B, FEZ2, AFG3L2, OR56A3, DBX1, TSPAN2, PFKFB2, IRX4, MYRF, ZFYVE9, THBS1,
SEMA4C, SELENOT, FBXL18, NR1D2, LIG4, TRPV2, TFAP2C, LYSMD2, ERI2, ATP6V1B2, OPA3, ERMP1, SNX22, CBY3, ARMCX1, UBXN11, BOD1, FGF2, CDKN2B, CA2, AP2M1, FOXA2, DNAAF5, MMAA, TMEM222,
SRP72, C1orf216, BUD23, KIF3B, RPL22, MCOLN3, SLC6A15, NOX1, KLHL18, VPS26C, PLPPR1, FOXI1, SPDL1, LLPH, MC3R, UBE2V2, IQCJ, PLG, ANLN, RBM41, TALDO1, ANTKMT, LEPROTL1, MYL1, SNX6,
CTHRC1, ATP5PO, DNTTIP1, DTNB, ABCF2, PPP1R3F, NUDT3, UBL4B, ABCC2, TMEM41B, PCP2, CDC25A, KBTBD3, OSBPL5, CSTB, TTC21A, RXFP4, C1RL, BBS7, DTX3L, DAAM2, PON3, VSX2, DGKQ, RIPK1,
CKLF, COPZ1, THRSP, NCOR2, TTI2, ZDHHC3, CREG2, FBXO3, NCKIPSD, MROH1, KIF1A, PGAP6, RARA, SLC35A3, ZBTB38, MRPL36, TUBB2A, RNF13, ATP6V0A2, OSBP, USP19, LIN37, RPL24, NPC1, KIF5B,
FAM162B, CALR, FNTB, SZT2, CCR6, SLC45A3, TUFM, FRMPD4, LARP4, TEFM, BLOC1S1, ATP13A2, ZBTB5, SRRT, TMCC2, PSAT1, PLEKHH1, MIMS1, QKI, HAPSTR1, ZNF449, RIGI, NEU2, SARM1, OPTN,
TMEM126B, POLDIP2, RASSF4, COQ5, MICOS10, LYPD6B, UBE4A, KIF13B, SLC25A25, ADAMDEC1, NUDT15, KRT40, ATAD3A, ADGRG3, ATP8B1, VPREB3, NCOA4, STAT2, SLCO3A1, ACP1, TULP1, LIPM, IMPG1, PAQR8, RPL6,
IFFO2, ODR4, SOX10, KLK6, UBQLN3, GGNBP2, NANOG, PKNOX1, PRR16, ARRDC5, OGDH, APEH, DLL1, KCTD18, AGPAT3, GATM, NPHP4, AK1, EIF2AK1, NEDD1, WNT7A, SCARA5, SLC5A1, ETFB, PPM1A,
KCTD9, HCRTR2, DNAAF11, RPA2, ABCA2, TMEM208, DCDC2, JKAMP, CD72, MRPL21, LCTL, NDUFA2, PADI1, ANO10, CDR2L, MAP2K6, YWHAE, WNT7B, GPHA2, EFCAB14, KLF14, RIDA, TTYH2, TPH2, LGI3,
WDR74, CCDC61, S100B, MEPE, IBA57, CHSY1, PMPCA, SMPDL3A, ARID1A, UBA3, H1-8, SYT3, PLS1, ARHGAP44, IDS, C2orf76, CRKL, PIK3R4, TIMM22, ADIPOQ, ACRBP, DENND5A, CNTNAP1, HAPLN1, NOC3L,
FRRS1, AKAP8, ZNF469, KLHL29, SOX5, FOXRED2, ATPSCKMT, ITGA11, TRMO, RPUSD4, SFN, SLC35D2, GAN, SLC7A14, PNPO, MSS51, PDE7A, ZFP3, TPD52L2, BACE1, PM20D1, ADAMTSL2, WDR41, APLP1, LCAT,
TCF25, NKPD1, NAA30, RASGRP3, MSTO1, TPRG1L, ORAI1, CLDN11, CRBN, ANKRD55, DBNDD2, UGCG, AARS1, ATP10B, CDV3, STARD10, GPBP1L1, ATP6V0A1

Low expression (410):
TSLIG2, NRROS, TMEM202, IL7R, BHLHE23, IL18RAP, AKR1C4, FSTL4, TNIK, SLC28A1, SOX14, RSPH6A, MPP2, APOBEC4, FOXC1, PAWR, EEF2KMT, CDH19, TERB1, ADAMTSL1, TRRAP, PP2D1, STAG3, SH2D6, FADS2,
GPR161, TBCCD1, ENPP1, TBC1D22B, ACAP3, MLIP, CD177, AP1S3, MICAL2, RRM2, CNBP, CBR4, CPPED1, PTH, MAN2A2, DPYD, NEK4, SEPTIN12, EN2, CFAP107, ASIC1, NMU, SPHK2, NCF2, MMP28,
VASN, RFX6, CBFB, TNS3, ACSS1, LOXL4, ZMAT1, RS1, PPP1R27, MPL, IKZF4, CD37, PKNOX2, LIN54, CACNA1S, HECTD4, DOT1L, EXOC3L2, TTC16, LOC152586, C11orf91, AJAP1, ADGRD1, GPR15, ANKS1B,
ITM2C, ZNF606, PCK2, STYK1, SH2D4B, MNMIP1, SEC14L3, RAB5B, ECM2, TNFAIP8, CLDN19, CDCA3, TSPAN13, EID2B, CPB1, AP2S1, NDC80, EIF2AK4, GDA, EGR3, RBPMS, TMEM8B, C19orf67, TERF2, SPATA4,
SENP1, EIF4E3, TP53I11, USP27X, GRXCR1, TICAM1, IFIT2, KIF11, DRP2, GNAQ, ERO1B, CPSF4, NQO1, RPRM, CA11, TXLNB, MARCHF9, TVP23B, KRT15, TAC1, SH3TC2, PRELID2, SIX2, LUM, ROR2,
PFAS, CELF3, CPNE7, RYBP, YKT6, PPP1R17, MCOLN2, PHC3, GKN2, LMNB2, SIRPA, PHF3, MERTK, GOLGA2, DYRK1B, INS, THBS2, PCDHGA4, TAS2R10, AMPD1, ROCK1, CFAP206, NSMCE4A, SAXO2, GAL3ST2,
SSMEM1, PDK1, VIPAS39, ZHX2, HELZ, CCNC, PTGES3L, MCHR1, BSND, SEC14L2, ZNF445, SYPL2, FOXP4, SHISA7, SARNP, PRXL2A, STX12, LAMB1, NCCRP1, ARSA, SCGB1A1, SPATA25, HHEX, KIAA0825, CMIP,
MRGPRX4, OR51B6, AEBP1, CABYR, HBEGF, FAT4, GLMN, TMEM263, ARHGEF26, PRKCQ, MRAS, SIL1, LIAT1, XRCC1, LRRC2, CNKSR1, AUTS2, MRTO4, NARF, GABPB1, GFY, SPTB, RAPGEFL1, ERCC8, PHETA2,
ZSWIM9, MAP10, OR10P1, MIB2, ARHGEF7, TMIE, SGMS2, HAL, ZBTB37, ZBTB12, PPP1R26, PCDHGC3, MMD, CASP3, LAMC2, ID4, MS4A2, DGKK, TRIM45, DEFB116, PRM3, AP4E1, CCDC181, GAS7, ZDHHC2,
OSBPL11, MAF1, USP36, ZFP41, KMO, COA8, HAAO, SYNPO2L, GORASP1, OR7C2, C6orf15, SLC13A4, ATP5F1D, LAX1, NR1I2, DTX3, FBXO41, ETV4, VSIG4, SLC30A2, CAMK1, DDX6, NPAS2, TNFRSF13C, OAS3,
RFC5, SIX6, RBM34, TARDBP, JPH4, MAOA, PREX1, WDR38, PEX11G, SEZ6L, CENPO, ZSCAN5B, FCGR1A, PWWP3B, PNISR, PCDHGB6, GDPD2, CD6, NADK2, MYLIP, NMUR2, HPSE2, IL10RB, DENND10, RIPOR2,
ARL13A, LASP1, OSMR, NNMT, LYSMD4, MORN4, ATP4B, KLF15, BTBD8, FSHR, GAL3ST3, SLC39A8, PIK3R6, CEBPE, KRT4, ZNF286A, MET, SH3RF1, NUDT13, FREM1, CROCC, SCUBE3, TNRC18, RAB3GAP2, TGM4,
PLCB1, ICAM5, HOXD13, COLEC12, INSM1, IGFALS, AP4S1, CACNA1G, FOXF2, ARL15, ATF7IP2, SMG7, MNT, SPHKAP, KCNMB4, KRT31, TDRD1, CDC40, PTBP3, RDH11, DESI2, PDILT, IGLON5, BAG4, GSTM5,
RAI2, UNK, HNRNPR, MAPK1, PRKCH, GLOD4, ANKLE2, KCNK18, HTR5A, GABRB1, PES1, CYTIP, DBX2, COL8A1, OPN1SW, RSPH4A, RASAL3, IL5RA, VPS13B, ERBIN, CFDP1, ANXA10, LSM6, MAGEB18, SIX3,
SLITRK6, OR13J1, ITPRIPL2, MAGED1, HRH3, USP30, SLC7A8, URI1, OR2C1, OTUD6A, SLC16A7, PCSK2, GCM2, MMD2, IL21R, FNDC11, KCNK5, TMEM204, POLR1D, PKD2, NLN, ARL13B, EYA1, SLC38A11, UNC13B,
SERINC1, CENPM, ARFRP1, TM9SF2, AP1S2, DSC3, TRAM1, CDK5R1, HNRNPC, OBP2B, MTX1, SLC35F4, FXYD5, METTL2A, ARHGEF17, DRC5, DDAH1, PDE6A, BAZ1B, PLA2G2F, ABCA8, CCL13, PRDM6, FER1L5, GDPGP1,
ZC3H3, ECHDC2, DIDO1, OR1Q1, BCOR, GPR151, PLA2G5, SPATS2L, TIPRL, ARHGDIA
